Organism: Homo sapiens
Source: Harmonizome dataset TISSUES Text-mining Tissue Protein Expression Evidence Scores
Set type: tissue
Association: protein-tissue associations from automated text-mining of biomedical literature
Measurement: association by text-mining

Genes (1092):
TNNT2, TNNI3, ACE, PIK3C2A, MB, PLN, DNAH8, NPPA, SOD2, GJA1, SMUG1, INS, NOS3, MYH6, NPPB, AKT1, CAT, CRP, GATA4, CASP3, KNG1, EDN1, GPX1, GPX5, TNF,
GPX4, ALB, ADRB1, MMP2, BAX, FABP3, ATP2A2, REN, GOT2, MMP9, ITGA2B, TTN, IL6, PLAT, VEGFA, CASQ2, DNTT, MPO, MYL2, MGAM, CASQ1, ETV3, CKB, TIMP1, ADCY2,
CKM, TGFB1, GOT1, SCN5A, TPM1, TBX5, PYGB, MYBPC3, PYGL, GJA5, RYR2, PYGM, HLA-DOB, EDNRA, NKX2-5, DECR1, LDHA, HSPA4, PPARA, HMOX1, CS, IL1B, ADORA1, MEF2C, PKP2,
CCN2, MLX, AMH, FGF2, DMD, ICAM1, IGF1, ADRB2, FN1, SLC8A1, GJC1, GRK2, STAT3, NT5E, CKMT2, CKMT1A, CTF1, CKMT1B, TERF2, HIF1A, MYH7, MMP1, AGTR1, ADM, CD34,
CTSD, GCG, CALM1, CALM3, JUN, CALM2, SGCD, ADO, SELP, TIMP4, DSP, PPARG, CXCL12, EFS, GLB1, TBX2, PROM1, ACE2, NOS2, GSR, ACTC1, CAV3, HBA2, GAPDH, ADA,
TSPO, HBA1, TBX20, JUP, KMT2A, CCL2, CAST, NR3C2, ISL1, NPR1, TLR4, HCN4, VWF, CMA1, PFKM, APLNR, PDE5A, S100A1, GUCY2C, TIMP2, CSRP3, MTOR, TTR, VCAM1, UTS2,
HSPA1A, CALCA, TBX18, PRKAG2, LPL, KCNQ1, CDH2, FGF1, TPTE, AGT, RYR1, KCNJ11, PTH, GSK3B, ANGPT1, MDH1, MDH2, TMEM43, BMP10, CD36, ANXA5, NOX4, SRF, PNMA2, ERG,
BCL2, MYL3, MAPK14, KCNA5, DSG2, PTGS2, HAND2, CYP11B2, G6PD, RDH11, CASP9, SPP1, PLA2G1B, CDK13, EXTL1, NPPC, SLC9A1, IL10, HK1, PARP1, HMGB1, JAK2, ALDH2, LMNA, ADRA1A,
PLG, MLYCD, FOS, MMP14, CRIP3, NPY, ADRA1B, PPP1R12A, CXCL8, MAPK3, TIMP3, SCARB2, NOTCH1, PPIF, GATA5, MAPT, LEP, ELP1, FTH1, TAFAZZIN, FTL, SERPINC1, ACTB, GNA15, KCNJ2,
KCNE2, BNIP3, ADRA1D, VCL, RAC3, SCARB1, RAC1, GNA11, SMAD2, CDH5, TBX3, LGALS3, TH, TAC1, RAMP2, ACO2, NRG1, BCL2L1, FLT1, ALPP, GATA6, ALPG, ALPL, TGFB3, CASP8,
HAND1, MYBPC2, TNC, DPP4, DSE, CD59, ACTG1, HEY2, ADK, SIRT1, UCP3, KDR, SLC2A1, AVP, CRYAB, SELE, PGF, F3, TP53, BECN1, LDB3, SERPINE1, IDH2, CALCRL, MYEF2,
MYOZ2, ITGAM, IGLV2-8, CD4, PDE3A, UBAP1, HSPD1, ANKRD1, MYL12B, WT1, EIF2AK3, MYOCD, CYBA, SLC6A2, NOS1, RAMP3, KCNE1, KCNA4, GHRL, TNFRSF1B, SULT4A1, MYLK, MME, COL1A2, RPS6KB1,
XDH, MIF, GDF15, SIX4, IL18, SOD3, TXN, F2, DSC2, PCNA, BMP4, TCAP, GSTA1, GSTA3, GSTA4, GSTA2, ATIC, COLQ, DDIT3, KCNH2, VEGFB, IGLV2-14, AKR1B1, SMAD3, F9,
ATP11A, C5AR1, CALR, IRX4, MAPK8, UCP2, MYL7, GUSB, TMSB4X, HADH, ANXA7, ACP3, F8, POMC, KCNIP2, TNNI1, RAMP1, KCNJ8, HMGCR, LDHC, DLL1, LATS2, CTSB, CAV1, KCND2,
SHF, APOE, MLC1, CA5B, LDHAL6B, CD68, LOX, PCLAF, MMP3, GNAQ, AMY2A, PNPLA8, EPOR, NPR3, HSF1, SLC9A6, HSP90AA1, HBD, SLC9A9, RPIA, TF, CARD17P, PNPLA2, GMPS, ANGPT2,
BMP2, PTEN, ZFPM2, FASLG, INSR, PRB3, HTRA2, HDAC9, OGDH, SIX5, THUMPD1, ACHE, MCAT, ECE1, TXNL1, SMAD7, UBR5, LDHAL6A, IRS1, MYOM2, NFAT5, SLC6A7, CHGA, ABCC8, CA2,
CCNA2, EGR1, EPO, GRK5, NGF, ELANE, MNX1, TBX1, GLS2, GLS, GLP1R, AMPD1, FGFR1, IRX5, LDHB, ERBB4, MMP8, FRMPD1, NFKBIA, PIK3CG, COL18A1, PPARGC1A, TBK1, AIFM1, TLR2,
FPGT, CST3, CTNS, SERPING1, CXADR, SLN, HEXIM1, OPA1, APOB, GINS3, EDN3, TFAM, COG2, DAND5, RCAN1, BCHE, PPP3CB, EPHX2, S100B, FXN, HCN2, TBXA2R, RGS3, MBTPS1, ERBB2,
MAP3K5, ESR1, HBB, EDA, COQ9, FXYD1, ILK, ATG5, MMP13, KCNJ13, CTH, BMPR1A, SACS, CD44, ADORA2A, PKM, BSG, PRKD1, CACTIN, TFG, PDYN, TRDN, SHC2, PPIG, PTPA,
APOA1, XIAP, TRIM72, MESP1, SLC9A2, PSMC6, MAP1LC3B, ADIPOR1, PKLR, PAPPA, FOXRED1, SLC27A1, IGF1R, CFB, VASP, PRAC1, AGER, PDE4A, PPBP, HK2, PRRC2A, CA3, MYD88, CD40LG, TNFRSF1A,
RNASEH2A, ZNF667, ADM2, MYL12A, ARHGEF12, SLC25A4, SIRPA, LCN2, ADCY6, GHSR, CABIN1, DAG1, RPS6, IRF6, TGFB2, SOCS3, TNNT1, PRF1, LAMP2, CAPN2, CPT2, FBXO32, PLIN5, EHMT1, AK1,
HGF, KLK1, THBS4, HSPA8, SLC9A5, SELL, IL18BP, ROCK1P1, DNM2, NXT2, ATP5F1D, LDLR, SRC, EEF2, POPDC2, EGLN3, CAMK2G, IL2, UTS2R, TXNIP, CACNA1C, CREB1, EIF4G1, APEH, TNFRSF11B,
EIF4EBP1, ULK1, PITX2, MET, CFC1B, MYL1, DUOX2, GAP43, DUOX1, IGLV3-9, GRN, PLIN4, CYP2J2, PPARD, NPTXR, IRX1, ROCK1, WAPL, PDZK1IP1, MGP, KCND3, SPHK1, CFD, CR1, HDAC5,
NCBP1, AMD1, CEMIP2, BDKRB2, PER2, SLC27A6, RNF207, FUT2, OLR1, OR10K2, RGS4, GLA, IGLV1-50, EGFR, GP6, UCN, CXCR4, MECOM, OPN3, MFN2, RGS2, CACNA1S, LYZ, MYOD1, EIF4E,
ATG7, FHL2, FKBP1A, PDGFB, KLF10, PTGIR, THY1, NAMPT, ADRB3, ADORA3, ANGEL1, FGF16, SEBOX, HP, ADAMTS1, TBXAS1, JAG1, IGLV5-52, NFATC1, SERPINB6, TCF21, MPIG6B, ACADVL, GRB2, MON1A,
PIDD1, FGF4, GJA4, HPR, CSF3, CCND2, MMUT, GAA, HRC, AARD, SGCB, MMP7, NKX6-2, TNFRSF12A, PDE3B, LYVE1, CHRM2, COL3A1, USP5, ODC1, ANK2, CAMK2B, PRDX5, DES, THBS1,
IGLL5, SGCA, COL1A1, LAD1, SLC50A1, APOO, PER1, SCN1B, IL1RN, CTSS, VIP, F2R, TFEB, ABCC6, B3GAT1, SST, ESAM, NFATC3, FGF23, CASZ1, SDC4, DBH, OBSCN, COMT, SCN4A,
CD55, TSN, LIMS2, NES, IL1A, ADORA2B, F7, MSX2, ACKR5, SPARC, AKT2, TRIM37, CASR, CORIN, EXT1, CNR1, TAGLN, DGKZ, LAX1, LARGE2, STBD1, STAT1, MIR21, MIR133B, MMD,
SIRT3, GSN, CELF4, VCAN, ACSL1, MAPK7, PLA2G10, ADIPOR2, MCM8, FOXO1, TXN2, RRM1, TNS1, TAP1, BCL2L11, FBN1, HSPB2, PLA2G2A, AIRE, ATP2C1, IRX2-DT, CCR2, HAS2, DDAH1, FGD1,
PNP, FBLN1, PCOLCE, RAB4A, CSN1S1, PRDX3, PDGFC, SLC9A3, FSTL1, MSTN, IGLV9-49, BBOX1, NKX2-6, DSC3, KCNC1, USO1, RXRA, HAT1, FBLN2, NELFA, HAMP, EDNRB, TNNI2, TNXB, CDKN2A,
ATP5PO, PLA2G12A, CXCL10, TNXA, NOG, NANOG, FBN2, GGT1, ENPEP, CRAT, CCL3, NALF2, HGS, LIFR, PLAU, VEGFD, TUBGCP4, NFE2L2, FUT4, SGCG, EDN2, TNPO3, POPDC1, NRF1, CPT1A,
MASP2, FNDC1, PPP1R1A, PROS1, NR4A1, PER3, NFATC4, PPIA, CD151, AKAP5, PF4, DIABLO, PTAFR, ACSS2, BIRC6, PRSS30P, H3-7, MAPK11, INIP, RETN, PLA2G4A, KCP, H3-3B, H3-3A, SLC17A5,
DMRTA1, FES, SLC25A6, FRS2, NEBL, BDKRB1, BBS2, HOPX, RRP12, MON2, ZDHHC23, OGT, NNT, AMPD3, NCR3, ANG, LCK, HADHA, SPRED1, TYRO3, TRPV1, CSN3, RPE65, GBE1, IKBKB,
B2M, CD79A, CDK9, GLRX, SERPINA4, C16orf82, SLC35E2B, LPA, MAP4, CCDC85B, GJD3, ITGA4, ANXA6, CCR5, CCND1, HJV, TLL1, HSPB6, EED, IL17A, CFAP251, IDS, SUCLG2, PTGIS, NDUFA5,
TIE1, DNAJC5, CCNDBP1, RALA, ADCY5, CBS, PXDN, BIRC5, FANCB, FICD, ITGA2, NOX1, TMOD1, ALDH1A2, ENO3, CTSL, FSTL3, CREM, OXCT1, FGF8, CYCS, PRMT1, IGLV3-10, MAPKAPK2, ANO1,
DCN, DDAH2, MEF2A, ITPR3, DAXX, HTR3A, SCYL3, XIRP2, AGL, APCS, FLNB, C1R, HRH2, PHF12, WIPF2, UCN2, ACOT2, MSTO1, SLC6A1, ABCG2, GZMH, CAPNS1, RIPK4, HBEGF, SIRT5,
ENTREP3, SIRT7, MSRA, FGFR2, LEPR, ITGB3, ATP6V0C, HSPBP1, GNB1, PTGDS, GPANK1, COX5A, DDR2, IDH3A, NDUFB5, HSPA12B, LUM, SLC25A46, APLN, KLF15, FBLL1, PDPN, ABCC9, CLEC3A, GSTM2,
LPCAT3, IGLV5-48, CLEC2B, MAP2K3, ABRAXAS2, RCHY1, TMOD4, DNM1L, GLRX2, CXCL9, EIF2B5, CDKN1A, WTIP, NLRP1, AGTR2, HEY1, PENK, GSS, PTN, RHAG, BGN, MCOLN1, ARRB1, ITGB1BP2, SHH,
ECHDC2, ACSS1, ATG12, CAND2, TRIM21, NCAM1, PGRMC1, CP, SCN4B, C3, ADAM17, PITX1, BMP2K, AQP1, SRSF2, BMX, KCNJ4, TES, CLEC10A, EPHA6, PROKR1, ARMC10, FBL, ENO2, MSX1,
SRI, SLC4A4, NECTIN1, SMPD1, CNTN3, FRZB, PGK1, ATF6, RASD1, SPTBN1, CCL5, FBXW10B, CCL7, LMCD1, C18orf54, ATG4C, PCYT1A, CDKN1C, SERPINF2, MAOA, LBR, SFRP2, FGF10, DNASE1, STK11,
PDCD4, MAP2K1, RBPJ, TERT, ROCK2, PRSS21, SLC22A3, IL17RC, NR3C1, BHLHE22, MMP12, ADCY8, BMP1, MYCN, MTHFR, LATS1, GCH1, LTBP2, SERPINA10, TEAD4, LIMS3, PTCH1, YME1L1, NDUFS2, HLA-C,
OPRM1, HRH1, BAD, KCNE3, PIGS, SLC25A20, HCN1, PDE4D, MAVS, ADAMTS13, PPT1, TLN2, CSF2, NAV1, GPX6, MARK3, CHAT, NPS, UTRN, CAMK2N2, AASS, OR10K1, CCL13, NLRP3, ATP2A1,
WNT11, LMNB1, HMOX2, LIPC, SCN3B, HSPB8, PTP4A1, SRY, PTCD2, CYP2C9, UBA52, KCNA2, GPX8, QDPR, SPRY1, IFNB1, CHKB, F13A1, SUMF1, ITPR1, PNMT, AR, GPR148, MYC, PLIN2,
SUPT20H, C1S, RRM2, IGFBP3, SHOX2, P4HA2, ERAS, PPP3CA, GNAS, SPSB1, IRS2, MAPK1, DTNA, CTRL, CADM1, SLC6A6, IMMT

Gene list: myocardium
The middle and thickest layer of the heart wall, composed of cardiac muscle. (BRENDA Tissue and Enzyme Source Ontology, BTO_0000901)
